# monocyte aggregation

Organism: Canis lupus familiaris
Source: Gene Ontology annotations
Aspect: biological process
Evidence codes: IEA electronic annotation

The adhesion of one monocyte to one or more other monocytes via adhesion molecules.

Genes annotated directly (2):
- IL1B (interleukin 1 beta): involved in, IEA
- BMP7 (bone morphogenetic protein 7): involved in, IEA

Identifier: GO:0070487
Synonyms: mononuclear phagocyte aggregation
Parent terms: is a leukocyte aggregation
